microRNA set: B cell mediated immunity
Species: Mus musculus
Database: miEAA, miRPathDB GO Biological process mature

microRNAs (6):
mmu-miR-152-3p, mmu-miR-1960, mmu-miR-148a-3p, mmu-miR-509-5p, mmu-miR-148b-3p, mmu-miR-378a-3p
